Hit genes Oreintia
Homo sapiens, Enrichr library Enrichr Users Contributed Lists 2020

Set type: gene lists contributed by users
Resource: https://maayanlab.cloud/Enrichr

Genes (469):
ABHD4, ABTB2, ACE, ACOX2, ADAM21, ADCK5, ALDH4A1, ALDOA, ALKBH8, AMZ1, ANGPTL4, AP1S1, AP3D1, APIP, ARX, ASPSCR1, ATG9A, ATP2A1, ATXN1, ATXN3, BAK1, BAP1, BARHL2, BATF3, BCL2,
BDKRB2, BLOC1S1, BOC, BRAP, BRF1, BRS3, C1R, C1S, C2CD5, CA9, CACNB1, CALM2, CAMK2A, CAMP, CAPN15, CARD10, CASQ1, CBS, CC2D2A, CCL5, CCND1, CCNJL, CCR4, CCR5, CCSER2,
CD163, CD2, CD46, CDC16, CDC37, CDH15, CDH5, CDK3, CDK4, CDK5R2, CDKN1A, CDKN2A, CDR2, CDX2, CDX4, CELSR2, CENPK, CENPM, CETN1, CETN2, CFC1, CFC1B, CHRNE, CHST11, CIB4,
CIITA, CLASP1, CLEC7A, CNGB3, CNTN3, CNTNAP2, COMT, COTL1, COX7C, CPT1A, CR1, CR1L, CRCP, CRELD1, CRH, CRHBP, CRHR1, CSAD, CTBS, CTSH, CYB561, CYB5R1, CYB5R3, CYC1, CYP2A13,
CYP2A6, CYP2A7, CYP3A5, DAXX, DCK, DCTD, DCTN2, DDX1, DDX3X, DDX5, DECR1, DES, DFFB, DHDH, DHFR, DHFR2, DHPS, DHRS3, DLG2, DNAJB2, DNAJB9, DNAJC15, DOC2B, DOK1, DVL3,
E2F7, EFHD2, EFNB1, EIF1AX, EIF1AY, EIF2S1, EIF3F, EIF3J, EIF4G2, EIF4G3, ELAVL2, ELAVL4, ELF4, ELOVL4, ENC1, ENO3, EREG, ERF, ESCO2, ESRRB, EVI5, EXD2, EXO5, FBXO4, FGF2,
FGFR4, FGR, FH, FKBP1A, FKBP1C, FNDC3B, FOLR2, FOLR3, FOXN1, FPGS, FTO, FUBP1, FUNDC2, FUS, FZD10, GABPA, GATA6, GCC1, GID4, GJA5, GJB1, GOLPH3, GP1BB, GPATCH4, GPR146,
GPRC5B, GPRC5D, GPT2, GPX8, GTF3C5, GUCA1A, GUCA1ANB-GUCA1A, GULP1, HDLBP, HEMK1, HEMK2, HERPUD2, HGS, HINT1, HMGN1, HMGN3, HNRNPA1, HNRNPA1L2, HNRNPA1L3, HNRNPM, HOXC13, HPGD, HPX, HRK, HSD17B3,
HSP90AA1, HSP90AA4P, HSPA1A, HSPA1L, IGF1, IGF2, IL2RG, INS, IRX2, ITGB7, KIAA0319, KIDINS220, KIF2B, KLHL42, KLHL5, KRT75, L3MBTL4, LATS2, LBP, LBR, LCK, LCLAT1, LCP1, LDHB, LINC02210-CRHR1,
LMAN1, LMF1, LPIN3, LRRC2, LRRC52, LUC7L3, LYNX1, LYNX1-SLURP2, LYPLA1, MALL, MAP3K8, MAP7, MAPT, MASTL, MATN1, MBD2, MEPE, METRN, MINK1, MLLT1, MOGS, MPP1, MPP7, MRPL14, MRPL44,
MRPL9, MRPS11, MRPS14, MRPS9, MSX2, MTCH2, MXI1, NAA10, NAA20, NACA, NAGLU, NDST2, NFATC2, NFKBIZ, NHLH1, NKAIN1, NME3, NOX3, NPAS2, NPHP1, NPHS2, NPM1, NRBP2, NRP2, NUDT1,
NUDT6, NUMB, OGT, OR2A4, OR2A7, OR2L2, OR2L3, OR2L5, OR2L8, OR4K5, OR51B2, OR51B4, OR51G1, OR5H1, OR5H15, OR5H2, OR5H8, PABPC4, PANX2, PAPPA2, PAPSS2, PDE5A, PDZD4, PDZK1, PDZK1P1,
PERP, PFDN2, PHACTR4, PHEX, PHF21B, PIGQ, PKMYT1, PKNOX2, PLEKHJ1, POLE3, PPFIA4, PPIL4, PRKAG2, PRMT6, PSMD13, PTBP2, PURB, PVRIG, PXN, QPCT, RAB11A, RAB27B, RABGAP1, RAD51, RANGAP1,
RASAL3, RAX, RBBP4, RECK, RGS18, RMND5A, RMND5B, RNASE12, RNF126, RNF145, RNF149, RNPC3, RNPS1, RPL15, RPN2, RSRC2, RUNX1T1, RXRG, SAP30BP, SAYSD1, SCD, SCEL, SCN9A, SCUBE1, SDHB,
SECISBP2, SEMG1, SEMG2, SERPINA10, SKP1, SLC11A2, SLC13A2, SLC16A4, SLC16A6, SLC25A36, SLC26A2, SLC2A5, SLC4A4, SLC5A6, SLC6A1, SLC6A12, SLC7A7, SLCO1A2, SLFN12, SLFN12L, SMAD5, SMAD6, SMARCA2, SMO, SNAI1,
SNCG, SNRPB2, SNTA1, SOCS6, SOS2, SPAG9, SPDEF, SPRR4, SPRYD3, SRD5A1, SRY, SSBP4, SSX1, SSX2, SSX2B, SSX3, SSX4, SSX4B, SSX5, SSX6P, SSX7, SSX8P, SSX9P, ST6GALNAC6, STAT5A,
STK24, STOM, SUCLG1, SULT1A1, SULT1A2, SULT1A3, SULT1A4, SULT1C3, SULT1C4, SULT1E1, SUSD1, SV2C, SVOP, SYNPO2, SYT14, TAF12, TANK, TAOK2, TAP1, TDG, TFAM, TMCC3, TMEM147, TMEM38A, TNKS,
TOMM20, TOP3B, TPT1, TPT1P8, TRAK2, TRIM36, TRIM67, TRIP11, TRIP4, TRO, TRPC1, TSKS, TSPAN3, TSPAN31, TTC23, TUBA1A, TUBA8, TUT1, TXNDC16, UBL3, UPP1, VEZF1, VIL1, VSX1, VTA1,
XRCC4, XRN2, YTHDC2, ZBTB46, ZBTB48, ZDHHC3, ZMYM3, ZMYM5, ZNF207, ZNF384, ZNF446, ZNF454, ZNF486, ZNF506, ZNF574, ZNF679, ZNF722, ZNF735, ZP2
